Organism: Homo sapiens
Source: Harmonizome dataset DrugBank Drug Targets
Set type: drug
Association: protein-drug associations by manual literature curation
Measurement: association by literature curation

Genes (25):
- GABRB2 (gamma-aminobutyric acid type A receptor subunit beta2)
- GABRD (gamma-aminobutyric acid type A receptor subunit delta)
- GABRA4 (gamma-aminobutyric acid type A receptor subunit alpha4)
- CYP2E1 (cytochrome P450 family 2 subfamily E member 1)
- GABRG3 (gamma-aminobutyric acid type A receptor subunit gamma3)
- GABRA3 (gamma-aminobutyric acid type A receptor subunit alpha3)
- GABRP (gamma-aminobutyric acid type A receptor subunit pi)
- GABRA1 (gamma-aminobutyric acid type A receptor subunit alpha1)
- GABRB3 (gamma-aminobutyric acid type A receptor subunit beta3)
- GABRA5 (gamma-aminobutyric acid type A receptor subunit alpha5)
- CALM1 (calmodulin 1)
- ATP5F1D (ATP synthase F1 subunit delta)
- GABRG2 (gamma-aminobutyric acid type A receptor subunit gamma2)
- GABRA6 (gamma-aminobutyric acid type A receptor subunit alpha6)
- GABRG1 (gamma-aminobutyric acid type A receptor subunit gamma1)
- KCNA1 (potassium voltage-gated channel subfamily A member 1)
- ALB (albumin)
- GABRE (gamma-aminobutyric acid type A receptor subunit epsilon)
- GRIA1 (glutamate ionotropic receptor AMPA type subunit 1)
- ATP2C1 (ATPase secretory pathway Ca2+ transporting 1)
- GLRA1 (glycine receptor alpha 1)
- GABRA2 (gamma-aminobutyric acid type A receptor subunit alpha2)
- CYP2B6 (cytochrome P450 family 2 subfamily B member 6)
- GABRQ (gamma-aminobutyric acid type A receptor subunit theta)
- GABRB1 (gamma-aminobutyric acid type A receptor subunit beta1)

Gene set: Isoflurane
An organofluorine compound that has formula C3H2ClF5O. (Chemical Entities of Biological Interest Ontology, CHEBI_6015)
Link: http://www.drugbank.ca/drugs/DB00753
